GO term: negative regulation of glucagon secretion
Species: Mus musculus
Database: Gene Ontology annotations
Description: Any process that stops, prevents, or reduces the frequency, rate or extent of the regulated release of glucagon.
Identifier: GO:0070093
Synonyms: down regulation of glucagon secretion; down-regulation of glucagon secretion; downregulation of glucagon secretion
Parent terms: is a regulation of glucagon secretion; is a negative regulation of peptide hormone secretion
Regulates: negatively regulates glucagon secretion
Aspect: biological process
Evidence codes: IDA direct assay; IEA electronic annotation; IMP mutant phenotype; ISO sequence orthology

Genes annotated directly (5):
- Srrm3 (serine/arginine repetitive matrix 3): involved in, IMP PMID:36759540
- Lep (leptin): involved in, IDA PMID:21234744
- Cartpt (CART prepropeptide): involved in, ISO; IEA
- Crh (corticotropin releasing hormone): involved in, ISO; IEA
- Nucb2 (nucleobindin 2): involved in, ISO
